METHOXYCHLOR
Homo sapiens, DGIdb

Targets (5):
- ALDH1A1 (aldehyde dehydrogenase 1 family member A1): DTC
- AR (androgen receptor): DTC
- NFE2L2 (NFE2 like bZIP transcription factor 2): DTC
- PPARG (peroxisome proliferator activated receptor gamma): DTC
- RORC (RAR related orphan receptor C): DTC
